Relations of Saccharomyces cerevisiae ARG2 in curated interaction databases, through Pathway Commons

ARG2 interacts with SSA1 (IntAct) [PMID 19536198].